Organism: Danio rerio
Source: Alliance of Genome Resources curated wild-type expression
Aspect: zebrafish anatomy

Genes expressed here (2):
- mrc1a (mannose receptor, C type 1a): (Pharyngula:Prim-15, RNA in situ) PMID:29976931; (Pharyngula:Prim-5, RNA in situ) PMID:29976931
- lyve1b: (Pharyngula:Prim-5, RNA in situ) PMID:31114004; (Pharyngula:Prim-25, RNA in situ) PMID:31114004

Further genes annotated to more specific terms (7):
- mcamb (melanoma cell adhesion molecule b)
- stab1 (stabilin 1)
- prox3 (prospero homeobox 3)
- prox1a (prospero homeobox 1a)
- nr2f2 (nuclear receptor subfamily 2, group F, member 2)
- nrp2a (neuropilin 2a)
- mmp2 (matrix metallopeptidase 2)

Structure: lymph vessel
Any of the tubular multi-tissue structures through which lymph moves in the body. These vessels collect and drain fluids and macromolecules from interstitial spaces throughout the animal.
Identifier: ZFA:0005844
Parent terms: is a multi-tissue structure; part of lymph vasculature
Child terms with annotated genes: lymph vessel endothelium (1); axial lymph vessel (8)
